Organism: Homo sapiens
Source: HGNC gene groups

Members (7):
- KAT7 (lysine acetyltransferase 7)
- L3MBTL1 (L3MBTL histone methyl-lysine binding protein 1)
- L3MBTL3 (L3MBTL histone methyl-lysine binding protein 3)
- L3MBTL4 (L3MBTL histone methyl-lysine binding protein 4)
- MYT1 (myelin transcription factor 1)
- MYT1L (myelin transcription factor 1 like)
- ST18

Gene group: Zinc fingers C2H2C-type
These genes encode proteins containing a CysCysHisHisCys (CCHHC) type zinc finger domain. The CCHHC-type zinc finger contains five absolutely conserved cysteine and histidine residues (rather than the more usual four) with the sequence C-P-x-P-G-C-x-G-x-G-H-x(7)-H-R-x(4)-C. The second histidine has been shown to coordinate Zn(II) along with the three cysteines residues. The first His plays a different role in stabilizing the structure, stacking between the metal-binding core and an aromatic residue that is relatively conserved. CCHHC-type zinc fingers form small compact structures that can sit entirely within the major groove of DNA (PMID: 18073212),(PMID:  24097990), (PMID: 25098749), (PMID: 26158299), (PMID: 14744132). References: PMID:15935060.
Identifier: HGNC group 1261
Parent terms: subgroup of Zinc fingers
